# PRNP

Organism: Homo sapiens
Source: Harmonizome dataset Pathway Commons Protein-Protein Interactions
Set type: interacting protein
Association: protein-protein associations from low-throughput or high-throughput protein-protein interaction data
Measurement: association by data aggregation

prion protein. The protein encoded by this gene is a membrane glycosylphosphatidylinositol-anchored glycoprotein that tends to aggregate into rod-like structures. The encoded protein contains a highly unstable region of five tandem octapeptide repeats. This gene is found on chromosome 20, approximately 20 kbp upstream of a gene which encodes a biochemically and structurally similar protein to the one encoded by this gene. Mutations in the repeat region as well as elsewhere in this gene have been associated with Creutzfeldt-Jakob disease, fatal familial insomnia, Gerstmann-Straussler disease, Huntington disease-like 1, and kuru. An overlapping open reading frame has been found for this gene that encodes a smaller, structurally unrelated protein, AltPrp. Alternative splicing results in multiple transcript variants. [provided by RefSeq, Nov 2014] (NCBI Entrez Gene Database, 5621)

Genes (180):
ABCC4, ABT1, ADAP2, ADGRL4, AGO1, AGO2, AIFM3, ALDOC, ANXA2, APP, ARHGAP15, ATP1B3, ATP6V0A2, BAG6, BASP1, BAZ2B, BSG, CA4, CAV1, CCDC149, CD40, CD47, CD59, CD63, CHLSN,
CIRBP, CLDND1, CLIC4, CLTC, CLU, CNP, CNTN1, COX5A, COX5B, COX6A1, COX6B1, COX6C, CSN3, CSNK2A1, CSNK2A2, CSNK2B, CWC15, CYC1, DDX47, DICER1, DIRAS2, DPYSL2, DYRK3, EMP1, EMP3,
EPB41L3, FAM27E3, FAP, FBN2, FGF13, FHL1, FN1, GFAP, GLMP, GNAO1, GNAZ, GNB1, GNB2, GPM6A, HGSNAT, HLA-B, HOXA1, HSPA4, HSPA5, HSPD1, HTT, ICAM2, IER3, IL13RA2, ITGA3,
ITGB1, KIAA1191, KRT1, LAMP1, LAMP2, LANCL1, LGALS1, LNPEP, MAPT, MARK4, MCAM, MPG, MPZL1, MPZL2, MTG1, NDUFA13, NDUFA9, NDUFB10, NDUFB9, NDUFS1, NDUFS3, NDUFS5, NDUFV1, NEGR1, NEO1,
NHP2, NOB1, NPC1, NPTN, NT5E, NTM, OPCML, P4HB, PACC1, PAN2, PDE4DIP, PDIA6, PIMREG, PLG, PLK3, PLP1, PLPP2, PPARG, PPFIBP2, PPP1R14A, PSMA3, PTPRJ, PTRH1, PYM1, RAC1,
RAP1A, RBM22, RNPC3, RPL41, SCARB2, SCNM1, SEPTIN7, SIRPA, SLC11A2, SLC12A2, SLC15A4, SLC25A12, SLC29A1, SLC36A4, SLC3A2, SLC43A3, SLC46A1, SLC6A1, SLC7A1, SLC9A7, SLCO3A1, SNAP25, SPPL2A, SRRM2, STIP1,
STX1A, STX1B, STXBP1, SURF2, SYP, SYPL1, SYT2, TBPL1, THY1, TMEM181, TMEM237, TMEM87A, TNRC6A, TPP1, TSC22D4, TSLP, TSPAN3, UQCRC1, UQCRC2, UQCRH, UTP4, VDAC1, VDAC2, VDAC3, WDR5,
YWHAG, ZFYVE28, ZKSCAN8, ZNF408, ZNF740

Link: http://www.ncbi.nlm.nih.gov/gene/5621
